Set: daidzein BOSS
Species: Homo sapiens
Database: Enrichr library DSigDB
Set type: genes related to a drug: targets, kinase assay hits, perturbation signatures and literature links
Resource: http://tanlab.ucdenver.edu/DSigDB/DSigDBv1.0/

Genes (48):
- AKR1B1 (aldo-keto reductase family 1 member B)
- CYP2D6 (cytochrome P450 family 2 subfamily D member 6 (gene/pseudogene))
- PGR (progesterone receptor)
- EREG (epiregulin)
- SMN2 (survival of motor neuron 2, centromeric)
- SLC7A1 (solute carrier family 7 member 1)
- CBX8 (chromobox 8)
- IL6 (interleukin 6)
- ESR1 (estrogen receptor 1)
- CASP3 (caspase 3)
- ATAD5 (ATPase family AAA domain containing 5)
- NFKB2 (nuclear factor kappa B subunit 2)
- INS (insulin)
- NR3C1 (nuclear receptor subfamily 3 group C member 1)
- CEACAM1 (CEA cell adhesion molecule 1)
- TAS2R62P (taste 2 receptor member 62, pseudogene)
- RAB9A (RAB9A, member RAS oncogene family)
- CBL (Cbl proto-oncogene)
- PIM2 (Pim-2 proto-oncogene, serine/threonine kinase)
- CYGB (cytoglobin)
- NR1I2 (nuclear receptor subfamily 1 group I member 2)
- ESR2 (estrogen receptor 2)
- TNF (tumor necrosis factor)
- LEP (leptin)
- MRGPRX1 (MAS related GPR family member X1)
- AHR (aryl hydrocarbon receptor)
- BCL2 (BCL2 apoptosis regulator)
- BRCA1 (BRCA1 DNA repair associated)
- RACGAP1 (Rac GTPase activating protein 1)
- PNPLA3 (patatin like domain 3, 1-acylglycerol-3-phosphate O-acyltransferase)
- CYP2C19 (cytochrome P450 family 2 subfamily C member 19)
- ABCA1 (ATP binding cassette subfamily A member 1)
- CASP9 (caspase 9)
- NPC1 (NPC intracellular cholesterol transporter 1)
- CYP2B6 (cytochrome P450 family 2 subfamily B member 6)
- CYP21A2 (cytochrome P450 family 21 subfamily A member 2)
- SMN1 (survival of motor neuron 1, telomeric)
- CDT1 (chromatin licensing and DNA replication factor 1)
- CYP2C9 (cytochrome P450 family 2 subfamily C member 9)
- NFE2L2 (NFE2 like bZIP transcription factor 2)
- BBS9 (Bardet-Biedl syndrome 9)
- PRG4 (proteoglycan 4)
- HSD17B10 (hydroxysteroid 17-beta dehydrogenase 10)
- TP53 (tumor protein p53)
- EPHB2 (EPH receptor B2)
- MMP9 (matrix metallopeptidase 9)
- CYP1A2 (cytochrome P450 family 1 subfamily A member 2)
- ABCG2 (ATP binding cassette subfamily G member 2 (JR blood group))
